# PD129037

Organism: Homo sapiens
Source: Probes & Drugs

Targets (11):
- DYRK3 (dual specificity tyrosine phosphorylation regulated kinase 3): biochemical pActivity 6.3
- PIK3CD (phosphatidylinositol-4,5-bisphosphate 3-kinase catalytic subunit delta): biochemical pActivity 8.4
- PIK3CG (phosphatidylinositol-4,5-bisphosphate 3-kinase catalytic subunit gamma): biochemical pActivity 5.99
- CLK4 (CDC like kinase 4): biochemical pActivity 6.7
- DYRK1A (dual specificity tyrosine phosphorylation regulated kinase 1A): biochemical pActivity 6.8
- MAP4K4 (mitogen-activated protein kinase kinase kinase kinase 4): biochemical pActivity 6.9
- PIK3CA (phosphatidylinositol-4,5-bisphosphate 3-kinase catalytic subunit alpha): biochemical pActivity 6.82
- MINK1 (misshapen like kinase 1): biochemical pActivity 6.1
- PIK3CB (phosphatidylinositol-4,5-bisphosphate 3-kinase catalytic subunit beta): biochemical pActivity 6.47
- CLK2 (CDC like kinase 2): biochemical pActivity 6.0
- PI4KB (phosphatidylinositol 4-kinase beta): biochemical pActivity 7.4
